ABC-type polyamine transporter activity
Sus scrofa, Gene Ontology annotations

Catalysis of the reaction: ATP + H2O + polyamine(out) = ADP + phosphate + polyamine(in).

Identifier: GO:0015417
Parent terms: is a polyamine transmembrane transporter activity; is a ABC-type transporter activity
Child terms with annotated genes: ABC-type putrescine transporter activity (1)
Aspect: molecular function
Evidence codes: IEA electronic annotation

Genes annotated directly (1):
- ATP13A2 (ATPase cation transporting 13A2): enables, IEA

Further genes annotated to more specific terms (1):
ATP13A3
